Set: PMC9859931-mmc5.xlsx-MSC ADP pred-perturbagens-Targets MSC
Species: Homo sapiens
Database: Enrichr library Rummagene transcription factors
Study: PMC9859931
Set type: gene sets mined from supplementary tables of open-access papers
Resource: https://rummagene.com/

Genes (87):
- F2 (coagulation factor II, thrombin)
- IFNA14 (interferon alpha 14)
- CCR2 (C-C motif chemokine receptor 2)
- IFNA5 (interferon alpha 5)
- CCL5 (C-C motif chemokine ligand 5)
- TGFA (transforming growth factor alpha)
- NR3C1 (nuclear receptor subfamily 3 group C member 1)
- ERBB2 (erb-b2 receptor tyrosine kinase 2)
- IFNA16 (interferon alpha 16)
- IFNA13 (interferon alpha 13)
- RELA (RELA proto-oncogene, NF-kB subunit)
- TGFB2 (transforming growth factor beta 2)
- FGF18 (fibroblast growth factor 18)
- TLR4 (toll like receptor 4)
- OPRK1 (opioid receptor kappa 1)
- IL1R1 (interleukin 1 receptor type 1)
- CHRM3 (cholinergic receptor muscarinic 3)
- TNF (tumor necrosis factor)
- VTN (vitronectin)
- CCL2 (C-C motif chemokine ligand 2)
- FGB (fibrinogen beta chain)
- NRG1 (neuregulin 1)
- ADRB2 (adrenoceptor beta 2)
- HTR2A (5-hydroxytryptamine receptor 2A)
- IGF1 (insulin like growth factor 1)
- EGF (epidermal growth factor)
- IFNA4 (interferon alpha 4)
- COL4A1 (collagen type IV alpha 1 chain)
- CXCR4 (C-X-C motif chemokine receptor 4)
- IFNA21 (interferon alpha 21)
- PTGS2 (prostaglandin-endoperoxide synthase 2)
- ADORA2B (adenosine A2b receptor)
- ANGPT2 (angiopoietin 2)
- LPAR1 (lysophosphatidic acid receptor 1)
- FGF10 (fibroblast growth factor 10)
- CHRM1 (cholinergic receptor muscarinic 1)
- CSF2 (colony stimulating factor 2)
- IFNA2 (interferon alpha 2)
- CCR4 (C-C motif chemokine receptor 4)
- ADORA1 (adenosine A1 receptor)
- APOE (apolipoprotein E)
- HBEGF (heparin binding EGF like growth factor)
- FGF4 (fibroblast growth factor 4)
- EGFR (epidermal growth factor receptor)
- IFNA6 (interferon alpha 6)
- EFNB3 (ephrin B3)
- ANXA1 (annexin A1)
- PPARA (peroxisome proliferator activated receptor alpha)
- TGFB3 (transforming growth factor beta 3)
- IL13 (interleukin 13)
- VEGFA (vascular endothelial growth factor A)
- HGF (hepatocyte growth factor)
- GAS6 (growth arrest specific 6)
- IL4R (interleukin 4 receptor)
- FGF1 (fibroblast growth factor 1)
- CCR5 (C-C motif chemokine receptor 5)
- IFNA10 (interferon alpha 10)
- EFNA4 (ephrin A4)
- BDNF (brain derived neurotrophic factor)
- ANGPT4 (angiopoietin 4)
- FLT4 (fms related receptor tyrosine kinase 4)
- TBXA2R (thromboxane A2 receptor)
- PDGFC (platelet derived growth factor C)
- INS (insulin)
- PTGDR2 (prostaglandin D2 receptor 2)
- IL2 (interleukin 2)
- TGFB1 (transforming growth factor beta 1)
- IL6 (interleukin 6)
- IFNA8 (interferon alpha 8)
- BMP2 (bone morphogenetic protein 2)
- IFNA7 (interferon alpha 7)
- IL1B (interleukin 1 beta)
- IFNA1 (interferon alpha 1)
- FGF8 (fibroblast growth factor 8)
- FGF19 (fibroblast growth factor 19)
- IFNA17 (interferon alpha 17)
- KDR (kinase insert domain receptor)
- FGF5 (fibroblast growth factor 5)
- AGTR2 (angiotensin II receptor type 2)
- IFNG (interferon gamma)
- CAMP (cathelicidin antimicrobial peptide)
- EFNA3 (ephrin A3)
- FGF2 (fibroblast growth factor 2)
- TP53 (tumor protein p53)
- INHBA (inhibin subunit beta A)
- IL4 (interleukin 4)
- JUN (Jun proto-oncogene, AP-1 transcription factor subunit)
